cell morphogenesis involved in differentiation (GO:0000904)
Rattus norvegicus, miEAA, GO Annotations indirect mature

microRNAs (1):
rno-miR-200a-3p
